# Kctd10

Organism: Mus musculus
Source: miEAA, miRTarBase mature

microRNAs (2):
- mmu-miR-1192
- mmu-miR-495-3p
